Organism: Homo sapiens
Source: GenCC gene-disease validity submissions

Genes (1):
- KCNQ2 (potassium voltage-gated channel subfamily Q member 2): definitive (autosomal dominant, ClinGen) PMID:22275249 PMID:23440208; strong (autosomal dominant, PanelApp Australia) PMID:10575255 PMID:20962009

Disease: neonatal-onset developmental and epileptic encephalopathy
Identifier: MONDO:0100455
